GO term: histone H2B ubiquitin ligase activity
Species: Sus scrofa
Database: Gene Ontology annotations
Description: Catalysis of the transfer of ubiquitin to a histone H2B substrate.
Identifier: GO:0141054
Parent terms: is a histone ubiquitin ligase activity
Child terms with annotated genes: histone H2B C-terminal K residue ubiquitin ligase activity (1)
Aspect: molecular function
Evidence codes: IEA electronic annotation

Genes annotated directly (1):
- MSL2 (MSL complex subunit 2): enables, IEA

Further genes annotated to more specific terms (1):
RNF20
